GO term: leukotriene D4 biosynthetic process
Species: Homo sapiens
Database: Gene Ontology annotations
Description: The chemical reactions and pathways resulting in the formation of leukotriene D4.
Identifier: GO:1901750
Synonyms: leukotriene D4 anabolism; leukotriene D4 biosynthesis; leukotriene D4 formation; leukotriene D4 synthesis
Parent terms: is a leukotriene biosynthetic process; is a sulfur compound biosynthetic process; is a fatty acid derivative biosynthetic process
Aspect: biological process
Evidence codes: IBA biological aspect of ancestor; IDA direct assay; IMP mutant phenotype; ISS sequence or structural similarity

Genes annotated directly (10):
- GGTLC1 (gamma-glutamyltransferase light chain 1): involved in, ISS (occurs in renal duct; occurs in blood plasma)
- GGT3P (gamma-glutamyltransferase 3 pseudogene): involved in, ISS (occurs in renal duct; occurs in blood plasma)
- GGTLC2 (gamma-glutamyltransferase light chain 2): involved in, ISS (occurs in renal duct; occurs in blood plasma)
- GGTLC3 (gamma-glutamyltransferase light chain family member 3): involved in, ISS (occurs in renal duct; occurs in blood plasma)
- GGTA1 (glycoprotein alpha-galactosyltransferase 1 (inactive)): involved in, ISS (occurs in renal duct; occurs in blood plasma)
- GGT1 (gamma-glutamyltransferase 1): involved in, IMP (occurs in renal duct; occurs in blood plasma) PMID:14754911; IDA PMID:21447318
- GGT6 (gamma-glutamyltransferase 6): involved in, ISS (occurs in renal duct; occurs in blood plasma)
- GGT2P (gamma-glutamyltransferase 2, pseudogene): involved in, ISS (occurs in renal duct; occurs in blood plasma)
- GGT5 (gamma-glutamyltransferase 5): involved in, IDA PMID:1676842; IDA PMID:21447318; ISS (occurs in renal duct; occurs in blood plasma); IBA
- GGT7 (gamma-glutamyltransferase 7): involved in, ISS
